Organism: Mus musculus
Source: Mouse Genome Informatics, Mammalian Phenotype annotations of single-gene genotypes

Genes whose perturbation gives this phenotype (3):
- Pole3 (polymerase (DNA directed), epsilon 3 (p17 subunit)): Pole3<em3Tbo>/Pole3<em3Tbo> PMID:32553171; Pole3<em4Tbo>/Pole3<em4Tbo> PMID:32553171
- Lrrc8a (leucine rich repeat containing 8A VRAC subunit A): Lrrc8a<tm1.1Geha>/Lrrc8a<tm1.1Geha> PMID:24752297
- Parl (presenilin associated, rhomboid-like): Parl<tm1.1Bdes>/Parl<tm1.1Bdes> PMID:30578322

Phenotype: abnormal thymus apoptosis
change in the timing or the number of cells located in the thymus that are undergoing programmed cell death
Identifier: MP:0014180
Parent terms: is a abnormal apoptosis; is a abnormal thymus physiology
